Organism: Pseudomonas aeruginosa PAO1
Source: Gene Ontology annotations
Aspect: molecular function
Evidence codes: EXP inferred from experiment; IBA biological aspect of ancestor; IEA electronic annotation

Genes annotated directly (1):
- sdsA1 (SDS hydrolase SdsA1): enables, EXP PMID:16684886; EXP PMID:23061549; IEA; IBA

GO term: linear primary-alkylsulfatase activity
Catalysis of the reaction: a primary linear alkyl sulfate ester + H2O = a primary alcohol + H+ + sulfate.
Identifier: GO:0018741
Parent terms: is a sulfuric ester hydrolase activity
